Organism: Xenopus tropicalis
Source: Gene Ontology annotations
Aspect: molecular function
Evidence codes: IEA electronic annotation; ISS sequence or structural similarity

Genes annotated directly (2):
- ube2f: enables, IEA; ISS
- ube2m: enables, IEA

GO term: NEDD8 conjugating enzyme activity
Isoenergetic transfer of NEDD8 from one protein to another via the reaction X-NEDD8 + Y = Y-NEDD8 + X, where both the X-NEDD8 and Y-NEDD8 linkages are thioester bonds between the C-terminal amino acid of NEDD8 and a sulfhydryl side group of a cysteine residue.
Identifier: GO:0061654
Parent terms: is a NEDD8 transferase activity; is a ubiquitin-like protein conjugating enzyme activity
